Organism: Homo sapiens
Source: miEAA, NPInter mature

microRNAs (6):
- hsa-miR-6835-3p
- hsa-miR-371a-3p
- hsa-miR-34c-5p
- hsa-miR-760
- hsa-miR-186-3p
- hsa-miR-106a-3p

microRNA set: AC104389.28
